Organism: Mus musculus
Source: Mouse Genome Informatics, Mammalian Phenotype annotations of single-gene genotypes

Genes whose perturbation gives this phenotype (1):
- Hoxb1 (homeobox B1): Hoxb1<tm1Mrc>/Hoxb1<tm1Mrc> PMID:8898234; Hoxb1<tm2Mrc>/Hoxb1<tm2Mrc> PMID:8898234

Phenotype: abnormal depressor anguli oris muscle morphology
any structural anomaly of the facial muscle that originates from the mandible and inserts into the angle of the mouth; it is innervated by the marginal mandibular branch of the facial nerve and receives its blood supply from the facial artery; the muscle depresses the corners of the mouth which is associated with frowning
Identifier: MP:0030152
Synonyms: abnormal triangularis muscle morphology
Parent terms: is a abnormal facial muscle morphology
